# Legius syndrome

Organism: Homo sapiens
Source: Enrichr library Rare Diseases GeneRIF ARCHS4 Predictions
Set type: genes associated with a disease
Resource: https://www.ncbi.nlm.nih.gov/gene/about-generif

Genes (200):
AFDN, CNOT1, HTT, SFPQ, IPO7, EFR3A, BPNT2, HECTD1, HNRNPU, YES1, TRIO, SACS, ECPAS, FAM168B, DYNC1H1, SPTAN1, MED13, CLIP2, MED13L, XPOT, QKI, RNF169, GTF2IP4, FUBP3, SORT1,
SUPT6H, TNPO1, TAOK1, CANX, PCNX1, MAP4K4, YWHAG, MIB1, DDX42, NSD1, PICALM, AKAP12, UBE2H, RC3H2, HDLBP, TJP1, FAM3C, OSBPL8, UHMK1, CAPRIN1, PURB, KPNB1, KDM3B, ZMYM4, BLTP2,
SMG1, TASOR2, PTBP3, PANK3, G3BP2, UBP1, SP1, ZC3H11A, SKI, UBQLN1, ARHGEF11, NUFIP2, SRRM2, SPTBN1, DDX17, BLTP1, GPR107, GTF2I, ATRN, PDS5A, UBR5, NOTCH2, NUP205, RAD21, WDFY3,
NACC2, PRRC2B, MTPN, KIF1B, PKP4, MGAT5, ACTR2, WDR82, PAFAH1B1, CHD4, PRKDC, ARHGAP21, EPB41L2, BTBD1, DYNLL2, SP3, ZDHHC20, FMNL2, MPRIP, TRAPPC10, CDC50A, NSD2, IGF2R, PRRC2A, ARFGEF2,
FAM168A, CLIC4, ARHGEF12, UBE3C, ZFP91, UBR4, SLC38A2, HUWE1, ANKRD17, TOMM20, UGGT1, MLEC, ZNF664, TRRAP, ABL1, FEM1B, GSK3B, AHCTF1, GNB1, OSBP, CUL3, TEAD1, ZFYVE9, DPY19L1, NOP9,
UBFD1, PRPF8, PPP3R1, NR2C2, LMTK2, LRPPRC, ARHGAP35, POLR2A, DIP2B, AP2B1, ATXN7L3, SCRN1, DYNC1LI2, CDC42BPB, ARPP19, MTOR, ZC3H7B, SPAG9, ATP13A3, RCOR1, NUP153, MAP4, NCKAP1, CPD, HS2ST1,
APP, ACACA, GTF3C1, CKAP5, EIF4G1, ATP11B, NFAT5, NUP98, IPO5, EIF3A, AFF4, USP24, ETF1, RAD23B, HIRA, GCN1, DST, RANBP2, PTPN11, WNK1, RALGAPB, KDM5C, LARP1, ERBIN, CLTC,
ICE1, ITPRID2, FAT1, SNRNP200, GLUD1, STK39, KIF5B, MACF1, PTAR1, HNRNPA3, VPS13D, XPO1, WDR26, TM9SF3, HNRNPUL2, PDP1, AKAP11, STRN, SLK, CTNND1, CAMSAP2, EIF4B, GANAB, TRIP12, TCF20
